Organism: Mus musculus
Source: miEAA, GO Annotations indirect mature

microRNAs (10):
mmu-miR-3474, mmu-miR-3089-5p, mmu-miR-3082-5p, mmu-miR-759, mmu-miR-876-5p, mmu-miR-665-3p, mmu-miR-804, mmu-miR-709, mmu-miR-298-5p, mmu-miR-1195

microRNA set: MHC class Ib protein complex assembly (GO:0002398)
